Organism: Homo sapiens
Source: Alliance of Genome Resources disease annotations
Further genes annotated only to more specific terms: 599
Evidence codes: IEA electronic annotation

Associated genes (1):
- LMNA (lamin A/C): implicated via orthology, IEA based on lmna (Dre)

Disease: muscle tissue disease
A muscular disease located in the muscle tissue.
Identifier: DOID:66
Synonyms: muscle tissue disorder
Parent terms: is a muscular disease
Child terms with annotated genes: distal arthrogryposis (25); 3-methylcrotonyl-CoA carboxylase deficiency (2); sinoatrial node disease (9); myostatin-related muscle hypertrophy (1); myopathy (477); malignant hyperthermia (8); Muscle Tissue Neoplasms (109); atrophic muscular disease (8); gas gangrene (1); toxocariasis (1)
